# retrograde transport, endosome to Golgi (GO:0042147)

Organism: Caenorhabditis elegans
Source: WormEnrichr library GO Biological Process 2018
Set type: genes annotated to a Gene Ontology biological process

Genes (21):
- snx-1 (PX domain-containing protein)
- rab-6.2 (Ras-related protein rab-6.2)
- vps-52 (Vacuolar protein sorting-associated protein 52 homolog)
- rab-6.1 (Ras-related protein rab-6.1)
- R06F6.8 (Guanine nucleotide exchange factor subunit R06F6.8)
- vti-1 (t-SNARE coiled-coil homology domain-containing protein)
- vps-54 (Vacuolar protein sorting-associated protein 54)
- vps-26 (Vacuolar protein sorting-associated protein 26)
- rme-8 (J domain-containing protein)
- vps-29 (Vacuolar protein sorting-associated protein 29)
- soap-1 (HEAT repeat-containing protein 5B)
- memb-2 (Golgi SNAP receptor complex member 2)
- ppk-3 (1-phosphatidylinositol-3-phosphate 5-kinase)
- vps-51 (Vacuolar protein sorting-associated protein 51 homolog)
- Y37D8A.25 (PH domain-containing protein)
- trpp-10 (Trafficking protein particle complex subunit 10;Trafficking protein particle complex subunit TRAPPC10/Trs130 N-terminal domain-containing protein)
- vps-35 (Vacuolar protein sorting-associated protein 35)
- memb-1 (Golgi SNAP receptor complex member 2 homolog memb-1)
- vps-53 (Vacuolar protein sorting-associated protein 53 homolog)
- M01F1.9 (Arrestin_N domain-containing protein)
- hsp-1 (Heat shock protein hsp-1)
